GO term: TIR domain binding
Species: Danio rerio
Database: Gene Ontology annotations
Description: Binding to a Toll-Interleukin receptor (TIR) domain of a protein. The TIR domain is an intracellular 200 residue domain that is found in the Toll protein, the interleukin-1 receptor (IL-1R), and MyD88; it contains three highly-conserved regions, and mediates protein-protein interactions between the Toll-like receptors (TLRs) and signal-transduction components.
Identifier: GO:0070976
Synonyms: Toll-Interleukin receptor domain binding
Parent terms: is a protein domain specific binding
Aspect: molecular function
Evidence codes: IEA electronic annotation

Genes annotated directly (1):
- myd88 (MYD88 innate immune signal transduction adaptor): enables, IEA
